Organism: Homo sapiens
Source: Harmonizome
Chemical-gene interactions curated from literature

## tautomycin
A carboxylic ester that has formula C41H66O13. (Chemical Entities of Biological Interest Ontology, CHEBI_9414)
Genes: CALR, CASP3, DRD2, PARP1, PPP1CC, RAF1

## nabumetone
Genes: BCL2, NR1I2, PTGS1, PTGS2, SELL, UTRN

## prasugrel
Genes: P2RY12

## Unithiol
Genes: ABCC2, ALAD, CAT, IKBKB, SLC22A6, TXNRD1

## phoxim
An organothiophosphate insecticide that has formula C12H15N2O3PS. (Chemical Entities of Biological Interest Ontology, CHEBI_38812)
Genes: ACHE, ARL6IP5

## Vaccines
Genes: IL13, IL18, IL33, IL4

## WHI P154
Genes: EGFR, JAK3, MAPK1, MAPK3, MAPK8

## SB 243213
An indolyl carboxylic acid that has formula C22H19F3N4O2. (Chemical Entities of Biological Interest Ontology, CHEBI_8980)
Genes: HTR2C

## N-chloromethylbrucine
Genes: CHRM2, CHRM3

## tetrafluoroethylene
Genes: IL1B

## ferulinolol
Genes: ADRB1, ADRB2

## WEB 2086
Genes: IL1B, PAFAH1B1, PTAFR, TNF

## 6-hydroxychlorzoxazone
Genes: CYP2E1

## anemonin
A butenolide that has formula C10H8O4. (Chemical Entities of Biological Interest Ontology, CHEBI_80791)
Genes: NOS2

## NS 1619
A member of the class of benzimidazoles that is 1,3-dihydro-2H-benzimidazol-2-one in which the hydrogens at positions 1 and 5 are replaced are replaced by 2-hydroxy-5-(trifluoromethyl)phenyl and trifluoromethyl groups, respectively. It is an opener/activator of the large-conductance calcium-activated potassium channel (Bkca). (Chemical Entities of Biological Interest Ontology, CHEBI_34879)
Genes: BCL2, KCNMA1, KCNMB1

## 2,4,5-trichlorophenol
A trichlorophenol carrying chloro groups at positions 2, 4 and 5. (Chemical Entities of Biological Interest Ontology, CHEBI_28520)
Genes: CASP3, CAT

## IMOL S-140
Genes: ACHE, BCHE, ESR1

## dideoxypetrosynol A
Genes: BAX, BCL2, BIRC2, CASP3, CASP9, PARP1

## 4-hydroxymercuribenzoate
Genes: CHUK, GGH, MAPK1, MAPK3, PON1

## Lu 28-179
Genes: CASP3

## Santonin
Genes: NR1I2

## 3-Iodobenzylguanidine
Genes: IFNG

## ZD 2574
Genes: EDN1, EDNRA, EDNRB

## amentoflavone
A biflavonoid that is obtained by oxidative coupling of two molecules of apigenin resulting in a bond between positions C-3 of the hydroxyphenyl ring and C-8 of the chromene ring. A natural product found particularly in Ginkgo biloba and Hypericum perforatum. (Chemical Entities of Biological Interest Ontology, CHEBI_2631)
Genes: CYP1B1, DCT, NOS2, PTGS2, TYR

## FK 409
Genes: OPRM1, PRKCG, RAF1, RGS17, TP53

## 3-methylbenzaldehyde
A tolualdehyde compound with the methyl substituent at the 3-position. (Chemical Entities of Biological Interest Ontology, CHEBI_28476)
Genes: CYP2E1, CYP4B1

## 2-methylquinoline
Genes: CYP1A2

## 4-vinylcyclohexene
A cyclic olefin that has formula C8H12. (Chemical Entities of Biological Interest Ontology, CHEBI_82377)
Genes: AHR, CASP3, CYP2A, CYP2E1

## menthofuran
Genes: ALB, ALDH2, ATP5PD, MDH1

## chlortoluron
A member of the class of ureas that is N-methyl urea substituted by a 3-chloro-4-methylphenyl group at position 3 and a methyl group at position 1. A herbicide that is non-toxic to honeybees but is moderately toxic to mammals, birds, earthworms and most aquatic organisms. (Chemical Entities of Biological Interest Ontology, CHEBI_81981)
Genes: CYP1A1, CYP2B6


Collection: CTD Gene-Chemical Interactions
